Phenotype: utilization of carbon source: decreased (oleate)
Species: Candida albicans SC5314
Database: Candida Genome Database phenotype annotations
Parent terms: is a utilization of carbon source: decreased

Genes whose perturbation gives this phenotype (1):
- SAK1: null, homozygous diploid, classical genetics PMID:28337802
